Proximal tubule transport
Homo sapiens, Harmonizome dataset WikiPathways Pathways 2024

Link: https://www.wikipathways.org/pathways/WP4917.html
Set type: pathway
Association: protein-pathway associations from curated pathways
Measurement: association by literature curation

Genes (57):
ATP6V1H, ATP6V1E1, SLC5A5, ABCC2, SLC5A8, SLC36A2, FXYD2, CLTRN, ATP6V1D, CA2, SLC3A1, SLC2A2, SLC13A3, SLC7A7, SLC22A11, ATP6V1A, ABCC4, ATP6V0B, ATP1A1, SLC2A1, SLC20A2, ATP6V1F, SLC47A2, ATP6V1C1, ATP6V0C,
SLC12A4, SLC4A4, SLC7A9, ATP6V1B1, ATP6V0E1, SLC16A10, CA4, SLC6A18, SLC5A2, SLC4A2, ATP6V1G1, ATP1B1, ABCG2, SLC22A7, SLC34A3, SLC1A1, ATP6V0A4, SLC22A6, SLC6A19, SLC26A6, SLC22A2, SLC7A8, ATP6V0D2, AQP1, SLC6A20,
SLC34A1, SLC47A1, SLC5A1, SLC9A3, ABCB1, SLC22A8, SLC3A2
